Immunoglobulin/major histocompatibility complex, conserved site
Homo sapiens, Harmonizome dataset InterPro Predicted Protein Domain Annotations

Link: https://www.ebi.ac.uk/interpro/entry/IPR003006
Set type: protein domain
Association: protein-protein domain associations by sequence similarity to domain signatures
Measurement: association by computational motif search

Genes (36):
- AGER (advanced glycosylation end-product specific receptor)
- AZGP1 (alpha-2-glycoprotein 1, zinc-binding)
- B2M (beta-2-microglobulin)
- BCAN (brevican)
- FCGRT (Fc gamma receptor and transporter)
- HAVCR1 (hepatitis A virus cellular receptor 1)
- HFE (homeostatic iron regulator)
- HLA-A (major histocompatibility complex, class I, A)
- HLA-B (major histocompatibility complex, class I, B)
- HLA-DMB (major histocompatibility complex, class II, DM beta)
- HLA-DOA (major histocompatibility complex, class II, DO alpha)
- HLA-DOB (major histocompatibility complex, class II, DO beta)
- HLA-DPA1 (major histocompatibility complex, class II, DP alpha 1)
- HLA-DPB1 (major histocompatibility complex, class II, DP beta 1)
- HLA-DQA2 (major histocompatibility complex, class II, DQ alpha 2)
- HLA-DQB1 (major histocompatibility complex, class II, DQ beta 1)
- HLA-DQB2 (major histocompatibility complex, class II, DQ beta 2)
- HLA-DRA (major histocompatibility complex, class II, DR alpha)
- HLA-DRB1 (major histocompatibility complex, class II, DR beta 1)
- HLA-DRB3 (major histocompatibility complex, class II, DR beta 3)
- HLA-DRB4 (major histocompatibility complex, class II, DR beta 4)
- HLA-DRB5 (major histocompatibility complex, class II, DR beta 5)
- HLA-E (major histocompatibility complex, class I, E)
- HLA-F (major histocompatibility complex, class I, F)
- HLA-G (major histocompatibility complex, class I, G)
- IGLL1 (immunoglobulin lambda like polypeptide 1)
- IGLL5 (immunoglobulin lambda like polypeptide 5)
- LOC100509457
- MR1 (major histocompatibility complex, class I-related)
- NCR3LG1 (natural killer cell cytotoxicity receptor 3 ligand 1)
- NRCAM (neuronal cell adhesion molecule)
- SIGLEC10 (sialic acid binding Ig like lectin 10)
- SIGLEC11 (sialic acid binding Ig like lectin 11)
- SIGLEC14 (sialic acid binding Ig like lectin 14)
- SIGLEC6 (sialic acid binding Ig like lectin 6)
- TAPBPL (TAP binding protein like)
